forebrain neural rod
Danio rerio, ZFIN single-gene phenotypes, by affected structure or process

Anterior portion of anterior neural rod that gives rise to the forebrain neural tube.

Identifier: ZFA:0007034
Parent terms: is a anatomical entity; is a portion of tissue; part of anterior neural rod
Aspect: zebrafish anatomy

Genes whose perturbation gives this phenotype (4):
- fgf8a (fibroblast growth factor 8a): (absent) fgf8a<ti282a/ti282a> ZDB-PUB-201229-42
- zfyve9a (zinc finger, FYVE domain containing 9a): (decreased distribution) WT + MO1-zfyve9a + MO2-zfyve9a ZDB-PUB-240804-1; (decreased amount) WT + MO1-zfyve9a + MO2-zfyve9a ZDB-PUB-240804-1; (spatial pattern) WT + MO1-zfyve9a + MO2-zfyve9a ZDB-PUB-240804-1
- myo1g (myosin IG): (decreased amount) myo1g<nce18b/nce18b> ZDB-PUB-240804-1; (spatial pattern) myo1g<nce18b/nce18b> ZDB-PUB-240804-1
- vrtn (vertebrae development associated): (decreased distribution) vrtn<sdu1> ZDB-PUB-170921-8; (decreased distribution) vrtn<sdu1/sdu1> ZDB-PUB-170921-8
